Organism: Mus musculus
Source: DIANA-TarBase v9 (part 1 of 2)

Targets supported by HITS-CLIP (6484):
0610030E20Rik, 1110059E24Rik, 1110059G10Rik, 1600012H06Rik, 1600014C10Rik, 1700025G04Rik, 1700109H08Rik, 1810055G02Rik, 2010003K11Rik, 2310022A10Rik, 2310022B05Rik, 2410002F23Rik, 2510009E07Rik, 2510039O18Rik, 2610021A01Rik, 2700049A03Rik, 2810459M11Rik, 2900026A02Rik, 4833420G17Rik, 4921524J17Rik, 4930453N24Rik, 4930503L19Rik, 4930523C07Rik, 4930579G24Rik, 5031439G07Rik,
6430548M08Rik, 6430571L13Rik, 9430015G10Rik, 9930111J21Rik1, 9930111J21Rik2, A130010J15Rik, A1cf, A430033K04Rik, A630089N07Rik, Aacs, Aadat, Aak1, Aar2, Aars1, Aars2, Aasdh, Aass, Aatf, Abat, Abca1, Abca2, Abca3, Abca6, Abca7, Abcb10,
Abcb11, Abcb4, Abcb7, Abcb9, Abcc1, Abcc10, Abcc2, Abcc3, Abcc5, Abcc6, Abcc8, Abcd1, Abcd3, Abcd4, Abce1, Abcf2, Abcf3, Abcg1, Abcg2, Abcg3, Abcg8, Abhd10, Abhd12, Abhd13, Abhd15,
Abhd17b, Abhd17c, Abhd2, Abhd3, Abhd4, Abhd5, Abi1, Abl1, Abl2, Ablim1, Abr, Abracl, Abraxas1, Abraxas2, Abtb1, Abtb2, AC115631.1, Acaa1b, Acaa2, Acacb, Acad11, Acad8, Acad9, Acadl, Acadm,
Acadvl, Acap1, Acap2, Acat1, Acat2, Acbd5, Acer2, Acer3, Acin1, Ackr5, Acly, Acnat1, Acnat2, Aco1, Acot11, Acot12, Acot7, Acox1, Acox2, Acp2, Acp5, Acp6, Acsl1, Acsl3, Acsl4,
Acsl5, Acsm1, Acss1, Acss3, Actb, Actg2, Actn1, Actn4, Actr10, Actr1a, Actr1b, Actr2, Actr3, Actr6, Actr8, Acvr1b, Acvr1c, Acvr2a, Acy3, Adam10, Adam15, Adam17, Adam1a, Adam8, Adam9,
Adamts1, Adamts15, Adamts6, Adamtsl3, Adap2, Adar, Adarb1, Adcy1, Adcy6, Adcy7, Adcyap1r1, Add1, Add2, Add3, Adgra2, Adgra3, Adgre1, Adgre4, Adgrf5, Adgrg1, Adgrl1, Adgrl4, Adh1, Adh4, Adipor1,
Adipor2, Adnp, Ado, Adora1, Adora2b, Adra1b, Adra2a, Adrb1, Adrb2, Adrb3, Adss2, Adtrp, Aff1, Aff2, Aff3, Aff4, Afg3l1, Afm, Afmid, Aftph, Agap1, Agap2, Agbl5, Aggf1, Agmo,
Ago1, Ago3, Ago4, Agpat1, Agpat3, Agpat4, Agps, Agrn, Agt, Agtrap, Ahctf1, Ahcy, Ahcyl1, Ahcyl2, Ahdc1, Ahi1, Ahnak, Ahr, Ahsg, AI593442, AI597479, AI837181, AI987944, Aida, Aifm1,
Ajuba, Ak2, Ak3, Ak4, Akap1, Akap11, Akap12, Akap13, Akap6, Akap8, Akap9, Akirin2, Akna, Akr1b10, Akr1b8, Akr1c13, Akr1c18, Akr1c20, Akr1c6, Akr1d1, Akr7a5, Akt1s1, Akt3, Alas1, Alas2,
Alb, Alcam, Aldh16a1, Aldh1a1, Aldh1b1, Aldh1l1, Aldh2, Aldh4a1, Aldh8a1, Aldoa, Aldoart1, Aldoart2, Aldoc, Alg10, Alg11, Alg14, Alg2, Alg3, Alg5, Alg8, Alkbh4, Alkbh5, Alkbh6, Alkbh8, Alms1,
Alox5ap, Alpk1, Als2, Alyref, Ambra1, Amdhd1, Amer1, Amfr, Ammecr1, Amn1, Amot, Amotl1, Amotl2, Ampd2, Ampd3, Amph, Amz2, Anapc11, Anapc2, Anapc4, Anapc5, Anapc7, Ang, Angptl2, Angptl3,
Angptl4, Angptl6, Ank2, Ank3, Ankfy1, Ankhd1, Ankib1, Ankmy2, Ankra2, Ankrd11, Ankrd12, Ankrd13a, Ankrd13c, Ankrd17, Ankrd28, Ankrd37, Ankrd44, Ankrd49, Ankrd50, Ankrd52, Anks1, Anks1b, Ankzf1, Anln, Ano6,
Ano8, Anp32a, Anp32b, Anpep, Antxr2, Anxa1, Anxa11, Anxa2, Anxa4, Anxa5, Anxa7, Aox1, Aox3, Ap1b1, Ap1g1, Ap1m1, Ap1s2, Ap2a1, Ap2a2, Ap2b1, Ap3b1, Ap3b2, Ap3d1, Ap3m1, Ap4b1,
Ap4e1, Ap5b1, Ap5m1, Ap5z1, Apaf1, Apba1, Apbb1ip, Apbb2, Apbb3, Apc, Apc2, Apcdd1, Apeh, Apex1, Apex2, Api5, Apip, Apln, Aplp2, Apoa2, Apoa5, Apob, Apobec3, Apobr, Apoc1,
Apoc2l, Apoc4, Apoe, Apof, Apoh, Apol7a, Apom, Apool, App, Appbp2, Appl1, Appl2, Aptx, Aqp1, Aqp4, Aqp8, Aqp9, Aqr, Ar, Arap1, Arap2, Arap3, Arb2a, Arc, Arcn1,
Arel1, Arf2, Arf3, Arf5, Arfgef1, Arfgef2, Arfgef3, Arfip2, Arg1, Arglu1, Arhgap1, Arhgap10, Arhgap12, Arhgap15, Arhgap17, Arhgap19, Arhgap21, Arhgap22, Arhgap23, Arhgap26, Arhgap29, Arhgap32, Arhgap35, Arhgap39, Arhgap4,
Arhgap42, Arhgap45, Arhgap5, Arhgap9, Arhgdib, Arhgef1, Arhgef11, Arhgef12, Arhgef15, Arhgef2, Arhgef26, Arhgef3, Arhgef39, Arhgef5, Arhgef6, Arhgef7, Arid1a, Arid1b, Arid2, Arid3a, Arid3b, Arid4a, Arid4b, Arid5b, Arih1,
Arih2, Ark2c, Arl13b, Arl14ep, Arl15, Arl2, Arl2bp, Arl3, Arl4a, Arl4d, Arl5a, Arl5b, Arl6ip1, Arl6ip5, Arl6ip6, Arln, Armc8, Armc9, Armcx2, Armh3, Arnt, Arpc1a, Arpc1b, Arpc2, Arpc3,
Arpc4, Arpc5, Arpc5l, Arpp19, Arrb1, Arrb2, Arrdc2, Arrdc4, Arsb, Arsg, Art4, Arvcf, Asah1, Asap1, Asb2, Asb6, Asb8, Ascc2, Ascc3, Asf1a, Asf1b, Asgr1, Asgr2, Ash1l, Asic1,
Asl, Asns, Asnsd1, Asph, Aspm, Aste1, Asxl1, Asxl3, Atad1, Atad2, Atad2b, Atad5, Ate1, Atf1, Atf2, Atf3, Atf6, Atf7, Atf7ip, Atg10, Atg12, Atg14, Atg16l2, Atg2a, Atg2b,
Atg4b, Atg4c, Atg7, Atg9a, Atic, Atl1, Atl2, Atl3, Atm, Atmin, Atn1, Atosb, Atox1, Atp10a, Atp11a, Atp11b, Atp13a1, Atp13a2, Atp13a3, Atp1a1, Atp1a3, Atp1b1, Atp1b2, Atp1b3, Atp2b1,
Atp2b2, Atp2b3, Atp2b4, Atp2c1, Atp5f1a, Atp5f1b, Atp5f1c, Atp5f1d, Atp5mc3, Atp5mj, Atp5pb, Atp5po, Atp6v0a2, Atp6v0b, Atp6v0d1, Atp6v1a, Atp6v1b2, Atp6v1c1, Atp6v1e1, Atp6v1f, Atp6v1h, Atp7a, Atp7b, Atp8a1, Atp8a2,
Atp8b2, Atp8b4, Atp9b, Atrip, Atrn, Atxn1, Atxn10, Atxn1l, Atxn2, Atxn2l, Atxn7, Atxn7l1, Atxn7l2, Atxn7l3, Atxn7l3b, AU021092, AU022252, AU040320, Aurkb, Aven, Avl9, AW146154, Axl, Azgp1, Azi2,
Azin1, B230219D22Rik, B2m, B3galnt1, B3galt1, B3galt2, B3galt4, B4galnt1, B4galt1, B4galt5, B4galt6, B4galt7, B4gat1, B9d1, B9d2, Baat, Babam2, Bacc1, Bace1, Bace2, Bach1, Bach2, Bag4, Bag6, Bahcc1,
Bahd1, Baiap2, Bap1, Bard1, Bax, Baz1a, Baz1b, Baz2b, Bbc3, Bbip1, Bbox1, Bbs10, Bbs5, Bbx, BC004004, BC005537, Bcap29, Bcap31, Bcar1, Bcar3, Bcas2, Bcat1, Bcat2, Bche, Bckdhb,
Bckdk, Bcl11a, Bcl11b, Bcl2, Bcl2a1b, Bcl2a1d, Bcl2l1, Bcl2l14, Bcl6, Bcl7a, Bcl7b, Bcl9, Bcl9l, Bclaf1, Bcor, Bcorl1, Bdh1, Bet1, Bfar, Bgn, Bhlhe40, Bhlhe41, Bhmt1b, Bicc1, Bicdl1,
Bicral, Birc2, Birc3, Birc5, Birc6, Bkgd, Blcap, Blm, Blmh, Bloc1s6, Bltp1, Bltp3a, Bltp3b, Blvrb, Blzf1, Bmal1, Bmp2k, Bmp4, Bmpr1a, Bms1, Bnip2, Bnip3, Bnip3l, Bod1l, Bola1,
Bora, Borcs7, Bphl, Bptf, Braf, Brca1, Brca2, Brcc3, Brd1, Brd10, Brd2, Brd3, Brd4, Brd8, Brf2, Brinp2, Brip1, Brix1, Brpf1, Brwd1, Brwd3, Bscl2, Bsg, Bsn, Bst2,
Btaf1, Btbd10, Btbd19, Btbd3, Btbd7, Btbd9, Btd, Btla, Btrc, Bub1, Bub1b, Bud23, Bysl, Bzw1, Bzw2, C030006K11Rik, C1galt1, C1galt1c1, C1qbp, C1qc, C1qtnf1, C1rl, C1s1, C2, C2cd2,
C2cd2l, C2cd3, C2cd5, C3, C330018D20Rik, C3ar1, C4b, C4bp, C5ar1, C6, C8g, C9, C9orf72, Ca2, Cab39, Cab39l, Cabin1, Cables2, Cacfd1, Cacna1a, Cacna1c, Cacna1e, Cacna2d1, Cacna2d3, Cacng4,
Cactin, Cacybp, Cad, Cadm1, Cadm2, Cadm3, Cadps, Calcb, Calcrl, Cald1, Calm1, Calm2, Calm3, Calu, Caly, Camk1d, Camk2a, Camk2d, Camkk2, Caml, Camsap2, Camta1, Camta2, Cand1, Cant1,
Canx, Cap1, Cap2, Capg, Capn2, Capn5, Capn7, Capns1, Caprin1, Capza2, Capzb, Card11, Card6, Carm1, Carmil1, Carmil2, Cars1, Casc3, Casd1, Cask, Casp1, Casp2, Casp3, Casp4, Casp6,
Casp7, Casp8, Casp8ap2, Castor1, Cat, Cavin2, Cbfa2t2, Cbfa2t3, Cbfb, Cbl, Cblb, Cbll1, Cbln1, Cbr1, Cbs, Cbx2, Cbx5, Cbx6, Cbx7, Cc2d1a, Cc2d1b, Ccar1, Ccar2, Ccdc117, Ccdc126,
Ccdc127, Ccdc141, Ccdc18, Ccdc186, Ccdc25, Ccdc28b, Ccdc47, Ccdc50, Ccdc6, Ccdc80, Ccdc82, Ccdc88c, Ccdc9, Ccdc93, Ccdc97, Ccl1, Ccl4, Ccm2, Ccn2, Ccnd1, Ccnd2, Ccnd3, Ccndbp1, Ccne2, Ccnf,
Ccng2, Ccnh, Ccnj, Ccnjl, Ccnl1, Ccnl2, Ccnt1, Ccnt2, Ccr2, Ccr4, Ccr7, Ccr8, Ccser2, Cct4, Cct8, Cd151, Cd163, Cd164, Cd180, Cd1d1, Cd200, Cd200r1, Cd226, Cd247, Cd24a,
Cd27, Cd28, Cd300lb, Cd33, Cd37, Cd3e, Cd4, Cd40lg, Cd44, Cd47, Cd48, Cd5, Cd52, Cd5l, Cd68, Cd74, Cd79a, Cd80, Cd81, Cd82, Cd84, Cd93, Cd99l2, Cdan1, Cdc14a,
Cdc14b, Cdc16, Cdc20, Cdc23, Cdc25b, Cdc27, Cdc37, Cdc37l1, Cdc40, Cdc42, Cdc42bpa, Cdc42bpb, Cdc42ep5, Cdc42se1, Cdc42se2, Cdc45, Cdc50a, Cdc5l, Cdc6, Cdc73, Cdca2, Cdca3, Cdca4, Cdca5, Cdh2,
Cdh8, Cdhr5, Cdip1, Cdk11b, Cdk12, Cdk14, Cdk16, Cdk17, Cdk18, Cdk19, Cdk2, Cdk2ap2, Cdk4, Cdk5r1, Cdk5r2, Cdk5rap1, Cdk6, Cdkn1b, Cdkn2aip, Cdkn2c, Cdsn, Cdt1, Cdv3, Cdyl, Cdyl2,
Cebpd, Cebpg, Cebpz, Celf1, Celf2, Celf3, Celsr1, Celsr3, Cemip2, Cenpb, Cenpe, Cenph, Cenpq, Cenpw, Cep104, Cep135, Cep162, Cep170, Cep170b, Cep192, Cep20, Cep295, Cep350, Cep55, Cep57,
Cep68, Cep85, Cep85l, Cep97, Cept1, Cerk, Cers2, Cers4, Cers5, Cers6, Cert1, Ces1c, Ces1e, Ces1f, Ces1g, Ces2a, Ces3a, Ces3b, Cfap36, Cfap68, Cfap97, Cfh, Cfhr1, Cfhr2, Cfhr4,
Cfi, Cfl2, Cflar, Cggbp1, Cgnl1, Ch25h, Chac2, Chchd3, Chchd5, Chd2, Chd3, Chd4, Chd6, Chd7, Chd8, Chd9, Chdh, Chek1, Chfr, Chgb, Chic2, Chka, Chkb, Chl1, Chm,
Chml, Chmp1b, Chmp1b2, Chmp2b, Chmp4b, Chmp7, Chp1, Chrac1, Chrm3, Chrnb2, Chst14, Chst15, Chsy1, Chtf18, Chuk, Ciao2a, Ciapin1, Cib1, Cibar1, Cideb, Ciita, Cinp, Cip2a, Cipc, Cisd2,
Cish, Cit, Cited2, Ciz1, Ckap2l, Ckap4, Ckap5, Cklf, Cks2, Clasp1, Clasp2, Clcf1, Clcn3, Clcn5, Clcn7, Cldn10, Cldn12, Cldn2, Cldnd1, Clec1b, Clec2d, Clec4a1, Clic1, Clic4, Clip1,
Clip3, Clk1, Clk2, Clk3, Clk4, Clmn, Cln3, Cln6, Clp1, Clptm1, Clptm1l, Clpx, Clspn, Clstn1, Cltc, Clu, Cluh, Cmah, Cmas, Cmc1, Cmc2, Cmip, Cmpk1, Cmtm4, Cmtm6,
Cmtr1, Cmtr2, Cnbp, Cndp2, Cnep1r1, Cnih4, Cnksr2, Cnn2, Cnn3, Cnnm2, Cnnm3, Cnnm4, Cnot1, Cnot10, Cnot11, Cnot2, Cnot3, Cnot4, Cnot6, Cnot6l, Cnot7, Cnot9, Cnp, Cnppd1, Cnpy2,
Cnst, Cntf, Cntn2, Cntnap4, Coa5, Coa7, Coasy, Cobl, Cobll1, Cog1, Cog2, Cog3, Cog4, Cog5, Cog7, Coil, Col15a1, Col18a1, Col1a2, Col27a1, Col4a1, Col4a2, Col5a1, Col6a3, Colec12,
Colgalt1, Commd1b, Commd2, Commd7, Commd8, Comt, Copa, Copb1, Copb2, Cope, Copg1, Copg2, Cops2, Cops3, Cops4, Cops5, Cops6, Coq10b, Coq3, Coq5, Coq8a, Coq9, Coro1a, Coro1c, Coro2b,
Coro7, Cotl1, Cox10, Cox14, Cox16, Cox4i1, Cox5b-ps, Cp, Cpb2, Cpd, Cpe, Cpeb2, Cpeb3, Cpeb4, Cplane1, Cpm, Cpn2, Cpne3, Cpox, Cpped1, Cps1, Cpsf1, Cpsf2, Cpsf3, Cpsf6,
Cpsf7, Cpt1a, Cpt2, Cptp, Cramp1, Crat, Crb3, Crbn, Creb1, Creb3, Creb3l3, Creb5, Crebbp, Crebl2, Crebrf, Creg1, Crem, Crim1, Crip1, Crk, Crkl, Crlf3, Crmp1, Crnkl1, Crot,
Crp, Crtam, Crtap, Crtc2, Cry1, Cry2, Crybg1, Crybg3, Cryz, Cryzl1, Cs, Csad, Csde1, Csf1r, Csf2rb, Csf2rb2, Csk, Csl, Csnk1a1, Csnk1g1, Csnk1g2, Csnk1g3, Csnk2a1, Csnk2a2, Csnk2b,
Cspp1, Csrnp1, Csrnp2, Csrp1, Cst7, Cstf1, Cstf2, Ctbs, Ctdp1, Ctdsp2, Ctdspl, Ctdspl2, Cth, Ctla4, Ctnna1, Ctnnb1, Ctnnd2, Ctns, Ctps2, Ctr9, Ctsb, Ctsc, Ctsd, Ctsh, Ctsl,
Cul1, Cul2, Cul3, Cul4a, Cul4b, Cul5, Cul7, Cux1, Cwc22, Cwf19l2, Cx3cl1, Cx3cr1, Cxadr, Cxcl1, Cxcl12, Cxcr4, Cxcr5, Cxxc5, Cyb561d1, Cyb5b, Cyb5r1, Cyb5r3, Cyb5r4, Cyb5rl, Cyba,
Cyc1, Cyfip1, Cyfip2, Cyld, Cyp11a1, Cyp1a2, Cyp20a1, Cyp26a1, Cyp2b10, Cyp2c29, Cyp2c37, Cyp2c70, Cyp2d10, Cyp2d22, Cyp2d26, Cyp2e1, Cyp2f2, Cyp2j5, Cyp2r1, Cyp2s1, Cyp2u1, Cyp3a11, Cyp3a13, Cyp3a25, Cyp46a1,
Cyp4a10, Cyp4a12a, Cyp4a14, Cyp4f13, Cyp4v3, Cyp51, Cyp7a1, Cyria, Cyrib, Cystm1, Cyth1, Cyth2, Cyth3, Cyth4, Cytip, D16Ertd472e, D430041D05Rik, D5Ertd579e, D630045J12Rik, Daam1, Dab1, Dach1, Dact1, Dact3, Dad1,
Dag1, Dalrd3, Dap, Dap3, Dapk1, Dapk3, Daxx, Dazap2, Dbf4, Dbi, Dbr1, Dbt, Dcaf1, Dcaf10, Dcaf11, Dcaf15, Dcaf17, Dcaf4, Dcaf5, Dcaf6, Dcaf7, Dcaf8, Dcc, Dck, Dclk1,
Dclre1b, Dclre1c, Dcn, Dcp1a, Dcp1b, Dcp2, Dcph1, Dcps, Dctn1, Dctn2, Dctn4, Dctpp1, Dcun1d1, Dcun1d2, Dcun1d3, Dcxr, Ddb1, Ddhd1, Ddhd2, Ddi2, Ddias, Ddit3, Ddit4, Ddn, Ddost,
Ddr1, Ddt, Ddx10, Ddx17, Ddx27, Ddx39a, Ddx39b, Ddx3x, Ddx3y, Ddx42, Ddx47, Ddx5, Ddx54, Ddx56, Ddx6, Dedd, Def6, Degs1, Dek, Dele1, Dennd10, Dennd11, Dennd1b, Dennd2c, Dennd2d,
Dennd3, Dennd4a, Dennd4b, Dennd4c, Dennd5b, Dennd6a, Dennd6b, Depdc5, Depp1, Dera, Derl1, Derl2, Desi2, Dffa, Dgcr2, Dgcr8, Dgka, Dgkd, Dgke, Dgkh, Dgkq, Dgkz, Dglucy, Dhcr24, Dhcr7,
Dhdh, Dhfr, Dhrs1, Dhrs13, Dhrs3, Dhrs7, Dhrs7l, Dhrs9, Dhtkd1, Dhx15, Dhx16, Dhx30, Dhx32, Dhx34, Dhx36, Dhx38, Dhx40, Dhx57, Dhx8, Dhx9, Diablo, Diaph1, Diaph2, Diaph3, Dicer1,
Dio2, Dip2a, Dip2b, Dip2c, Dipk1a, Dipk2a, Dis3, Dis3l, Dis3l2, Dlat, Dlc1, Dlgap4, Dlgap5, Dlst, Dmap1, Dmd, Dmgdh, Dmtf1, Dmwd, Dmxl1, Dmxl2, Dnaaf9, Dnah8, Dnai1, Dnaja1,
Dnaja2, Dnajb1, Dnajb11, Dnajb14, Dnajb4, Dnajb5, Dnajb9, Dnajc1, Dnajc10, Dnajc13, Dnajc14, Dnajc16, Dnajc2, Dnajc25, Dnajc27, Dnajc3, Dnajc30, Dnajc5, Dnm2, Dnm3, Dnmbp, Dnmt1, Dnmt3a, Dnmt3b, Dntt,
Dnttip2, Dock10, Dock11, Dock2, Dock3, Dock4, Dock8, Dock9, Dok2, Dolk, Donson, Dop1a, Dop1b, Dot1l, Dpagt1, Dpep2, Dpf2, Dpm1, Dpm2, Dpp3, Dpp4, Dpp6, Dpp7, Dpp8, Dpp9,
Dpy19l1, Dpy19l3, Dpy19l4, Dpy30, Dpyd, Dpys, Dpysl2, Dpysl3, Dpysl5, Dr1, Dram2, Drg2, Dse, Dsel, Dst, Dstyk, Dtl, Dtx2, Dtx3, Dtx3l, Dtx4, Dus1l, Dusp1, Dusp10, Dusp11,
Dusp16, Dusp18, Dusp2, Dusp22, Dusp3, Dusp4, Dusp5, Dusp6, Dusp7, Dusp8, Dvl3, Dync1h1, Dync1i2, Dync1li1, Dync1li2, Dynlrb1, Dynlt3, Dyrk1a, Dyrk1b, Dyrk2, Dzip3, E130308A19Rik, E2f2, E2f3, E2f5,
E2f6, E2f7, Ebag9, Ebpl, Ecd, Ece1, Ech1, Eci2, Ecm1, Ecpas, Ect2, Edc3, Edc4, Edem1, Edem2, Edem3, Edf1, Edn1, Edrf1, Eea1, Eed, Eef1a2, Eef1akmt2, Eef1e1, Eef2,
Eef2k, Efcab14, Efl1, Efna1, Efna5, Efnb1, Efr3a, Eftud2, Egfl7, Egfr, Egln1, Egln2, Egln3, Egr2, Egr3, Ehd3, Ehd4, Ehhadh, Ehmt2, Ei24, Eid1, Eif1a, Eif1ad, Eif1ax, Eif1b,
Eif2a, Eif2ak1, Eif2ak3, Eif2ak4, Eif2b1, Eif2b2, Eif2b3, Eif2b4, Eif2b5, Eif2s2, Eif2s3x, Eif2s3y, Eif3a, Eif3b, Eif3d, Eif3f, Eif3i, Eif3k, Eif3l, Eif4a1, Eif4a2, Eif4a3, Eif4b, Eif4e2, Eif4ebp1,
Eif4ebp2, Eif4enif1, Eif4g1, Eif4g2, Eif4g3, Eif5, Eif6, Eipr1, Elac1, Elf1, Elf2, Elf4, Elk3, Elk4, Ell, Ell2, Elmo1, Elmo2, Elmod2, Eln, Eloa, Eloc, Elovl1, Elovl2, Elovl3,
Elovl4, Elovl5, Elovl6, Elp1, Elp2, Elp3, Emb, Emc1, Emc4, Emc6, Emc8, Eme1, Emg1, Eml2, Eml3, Eml4, Eml6, Emp2, Emsy, Enc1, Endod1, Eng, Enkur, Eno1, Eno2,
Enox2, Enpp1, Entpd5, Entpd7, Entpd8, Entrep1, Entrep3, Eogt, Eomes, Ep300, Ep400, Epas1, Epb41, Epb41l1, Epb41l2, Epb41l3, Epb41l4b, Epb41l5, Epc1, Epcip, Epdr1, Epg5, Epha2, Epha4, Epha6,
Epha7, Ephb2, Ephx2, Epm2aip1, Epn1, Eppk1, Eps15, Eps15l1, Eps8, Erbb3, Erbb4, Erbin, Ercc3, Ercc4, Ercc6, Ercc6l, Erf, Erg, Erg28, Ergic1, Ergic2, Eri1, Eri3, Erlec1, Erlin1,
Erlin2, Ermp1, Ern1, Erp29, Errfi1, Esco2, Esd, Esf1, Espl1, Esrp2, Esrrg, Esyt1, Esyt2, Etaa1, Etf1, Etfbkmt, Etfdh, Ethe1, Etl4, Etnk1, Etnk2, Etnppl, Ets1, Ets2, Etv3,
Etv5, Etv6, Eva1a, Eva1b, Evi2, Evi5, Evpl, Ewsr1, Exo1, Exoc1, Exoc2, Exoc4, Exoc6b, Exoc8, Exog, Exosc10, Exosc2, Exosc7, Exosc8, Ext2, Extl3, Eya1, Eya3, Ezh1, Ezh2,
Ezr, F10, F11, F12, F13b, F2, F2r, F5, F9, Faah, Fabp1, Fads1, Fads2, Fads3, Fads6, Faf1, Fah, Faim2, Fam117b, Fam120b, Fam120c, Fam131b, Fam135a, Fam168a, Fam168b,
Fam169b, Fam171a1, Fam174a, Fam193a, Fam199x, Fam204a, Fam20a, Fam20b, Fam216a, Fam221a, Fam222b, Fam234a, Fam234b, Fam3c, Fam43a, Fam53b, Fam76b, Fam78a, Fam81a, Fam89b, Fam91a1, Fam98a, Fanca, Fance, Fancm,
Far1, Farp1, Farp2, Fars2, Farsb, Fas, Fasl, Fasn, Fastk, Fastkd2, Fastkd5, Fat1, Fat2, Fat3, Fbh1, Fbn1, Fbp1, Fbrsl1, Fbxl12, Fbxl14, Fbxl16, Fbxl20, Fbxl3, Fbxl5, Fbxo11,
Fbxo21, Fbxo22, Fbxo28, Fbxo3, Fbxo32, Fbxo33, Fbxo38, Fbxo45, Fbxo46, Fbxo5, Fbxo7, Fbxo8, Fbxw11, Fbxw17, Fbxw2, Fbxw7, Fbxw8, Fcer2a, Fcgr3, Fcgrt, Fcho2, Fchsd2, Fcna, Fcsk, Fech,
Fem1b, Fem1c, Fen1, Fermt2, Fermt3, Fetub, Fez2, Fezf2, Fga, Fgb, Fgd2, Fgd4, Fgd6, Fgf1, Fgf2, Fgfr1op2, Fgfr3, Fgfr4, Fgfrl1, Fgg, Fgl2, Fh1, Fhip1b, Fhl3, Ficd,
Fign, Fignl1, Fignl2, Filip1l, Firrm, Fiz1, Fkbp14, Fkbp15, Fkbp1a, Fkbp1b, Fkbp4, Fkbp5, Fkbp9, Fktn, Flad1, Flcn, Fli1, Flii, Flna, Flnb, Flot2, Flrt2, Flrt3, Flt1, Flt4,
Fmn1, Fmnl1, Fmnl2, Fmo4, Fmo5, Fmod, Fmr1, Fn1, Fnbp1, Fnbp1l, Fnbp4, Fndc1, Fndc3a, Fndc3b, Fnip2, Fntb, Focad, Folr2, Fos, Fosl1, Fosl2, Foxa2, Foxj3, Foxm1, Foxn2,
Foxn3, Foxp1, Foxp2, Foxq1, Fpgs, Fpgt, Fras1, Frg1, Frmd4a, Frmd4b, Frmd6, Frmd8, Frrs1, Frs2, Fry, Fryl, Fsbp, Ftcd, Fth1, Fto, Ftsj1, Fubp3, Fuca2, Fundc1, Fundc2,
Fuom, Furin, Fus, Fut8, Fxr1, Fxr2, Fxyd5, Fyb1, Fyco1, Fyn, Fzd3, Fzd5, Fzd6, Fzd7, Fzd8, Fzr1, G2e3, G3bp1, G3bp2, G6pc1, Gaa, Gabarap, Gabarapl1, Gabbr1, Gabbr2,
Gabpa, Gabpb1, Gabpb2, Gabra6, Gabrb3, Gabrg2, Galc, Gale, Galk1, Galm, Galnt1, Galnt11, Galnt12, Galnt17, Galnt2, Galnt3, Galnt4, Galnt7, Gamt, Gan, Ganab, Gapvd1, Garre1, Gas1, Gas2l3,
Gas7, Gask1a, Gata3, Gata6, Gatad1, Gatad2a, Gatad2b, Gatb, Gatd1, Gatm, Gba2, Gbe1, Gbf1, Gbp2, Gbp2b, Gbp3, Gbp5, Gbp7, Gc, Gchfr, Gckr, Gclm, Gcn1, Gcnt1, Gcnt2,
Gcnt4, Gcsh, Gda, Gdap2, Gde1, Gdf11, Gdf15, Gdi1, Gdpd5, Gdpgp1, Gemin5, Gemin7, Gen1, Get3, Gfap, Gfi1, Gfm1, Gfm2, Gfod1, Gfpt1, Gfra1, Gfus, Gga3, Ggact, Ggnbp2,
Ggps1, Ggt7, Ggta1, Ghitm, Ghr, Gid8, Gigyf2, Gimap3, Gimap4, Gimap7, Gimap8, Gimap9, Ginm1, Gins1, Gins2, Git1, Gja1, Gja4, Gjb1, Gk, Gla, Glb1, Glcci1, Glce, Gldc,
Gle1, Glg1, Glipr1, Glipr2, Glmn, Glmp, Glo1, Glod4, Glrb, Glrx, Glrx2, Glrx5, Gls, Gls2, Glt8d1, Gltp, Glud1, Glul, Glyctk, Gm20441, Gm20503, Gm27029, Gm35315, Gm37240, Gm45713,
Gm49322, Gm49339, Gm49368, Gm49380, Gm49510, Gm57857, Gm7694, Gm8369, Gmds, Gmeb2, Gmip, Gmppb, Gna13, Gnai2, Gnai3, Gnal, Gnao1, Gnaq, Gnb1, Gnb2, Gne, Gng5c, Gnl3, Gnmt, Gnpat,
Gnpda1, Gnpda2, Gnptab, Gns, Golga1, Golga2, Golga3, Golga4, Golga7, Golgb1, Golim4, Golm1, Golm2, Golph3, Golt1b, Gopc, Gorasp1, Gorasp2, Gosr1, Got1, Gpaa1, Gpam, Gpat2, Gpat4, Gpatch3,
Gpatch8, Gpbp1, Gpbp1l1, Gpc1, Gpc4, Gpcpd1, Gpd1, Gpd2, Gphn, Gpld1, Gpm6a, Gpm6b, Gpnmb, Gpr108, Gpr132, Gpr146, Gpr157, Gpr17, Gpr171, Gpr174, Gpr18, Gpr183, Gpr22, Gpr26, Gpr34,
Gpr35, Gpr63, Gpr68, Gprasp1, Gprasp2, Gprc5b, Gprc5c, Gprin3, Gps2, Gpsm2, Gpt2, Gpx1, Gramd1b, Gramd2b, Gramd4, Grb14, Grb2, Greb1l, Grem2, Grhpr, Gria1, Gria2, Grik2, Grik5, Grin2a,
Grin2b, Grina, Grk2, Grk3, Grk6, Grm1, Grm3, Grm5, Grn, Grpel1, Grpel2, Grsf1, Gsap, Gse1, Gsk3a, Gsn, Gsr, Gsta3, Gsta4, Gstm1, Gstm5, Gstm7, Gstp1, Gstt1, Gstt3,
Gstz1, Gtf2a1, Gtf2a2, Gtf2f1, Gtf2f2, Gtf2h1, Gtf2i, Gtf3a, Gtf3c1, Gtf3c2, Gtf3c3, Gtpbp1, Gtpbp8, Gtse1, Gucd1, Gucy1a1, Gucy1b1, Gucy2e, Guf1, Gulo, Gusb, Gvin2, Gxylt1, Gyg1, Gys1,
Gzma, Gzmb, H13, H1f0, H1f2, H2-Ab1, H2-DMa, H2-K1, H2-Ob, H2-T23, H2ac4, H2ac8, H2ax, H2az2, H2bc3, H2bc4, H3c1, H3c11, H3f3b, H6pd, Habp2, Habp4, Hacd3, Hacl2, Hadh,
Hadha, Hagh, Hal, Hamp, Hao1, Hapln1, Hapstr1, Harbi1, Haspin, Hat1, Haus1, Haus3, Haus4, Haus6, Hba-a1, Hba-a2, Hc, Hccs, Hcfc2, Hck, Hcls1, Hcn1, Hdac4, Hdac5, Hdac7,
Hdc, Hdgf, Hdhd2, Hdlbp, Heatr1, Heatr5a, Heatr6, Heca, Hectd1, Hectd2, Heg1, Helb, Hells, Helz, Herc1, Herc2, Herc3, Herpud2, Hexa, Hexim1, Hgd, Hgfac, Hgs, Hhex, Hic2,
Hif1a, Hif3a, Hikeshi, Hinfp, Hint1, Hip1r, Hipk1, Hipk2, Hipk3, Hirip3, Hivep1, Hivep2, Hivep3, Hjurp, Hk1, Hk2, Hmbox1, Hmbs, Hmga1, Hmga1b, Hmga2, Hmgb2, Hmgcl, Hmgcr, Hmgcs1,
Hmgcs2, Hmgxb3, Hmgxb4, Hmmr, Hmox2, Hnf1a, Hnf4a, Hnrnpa0, Hnrnpa2b1, Hnrnpc, Hnrnpd, Hnrnpdl, Hnrnph2, Hnrnpk, Hnrnpl, Hnrnpll, Hnrnpr, Hnrnpu, Hnrnpul1, Hoga1, Homer1, Hook1, Hp1bp3, Hpca, Hpd,
Hpf1, Hpgd, Hpgds, Hpn, Hps1, Hps3, Hps4, Hps6, Hr, Hs1bp3, Hs3st3b1, Hs6st1, Hsbp1, Hsd11b1, Hsd17b10, Hsd17b11, Hsd17b13, Hsd17b2, Hsd17b4, Hsd3b3, Hsd3b7, Hsdl1, Hsp90ab1, Hsp90b1, Hspa2,
Hspa4, Hspa4l, Hspa5, Hspa9, Hspb8, Hspd1, Hspg2, Hsph1, Htr2c, Htra2, Htt, Hus1, Huwe1, Hyal1, Hyal2, Hyal6, Hycc1, Hycc2, Hyou1, Iars1, Iars2, Ibtk, Icam1, Ice1, Ice2,
Icmt, Icos, Id2, Id3, Idh1, Idh2, Idh3b, Idua, Ier3, Iffo2, Ifi203, Ifi206, Ifi208, Ifi27, Ifi27l2a, Ifi47, Ifih1, Ifitm2, Ifnar1, Ifnar2, Ifng, Ifngr1, Ifngr2, Ift172, Ift56,
Ift80, Igdcc3, Igdcc4, Igf1, Igf2bp1, Igf2bp3, Igf2r, Igfals, Igfbp1, Igfbp4, Iglon5, Igsf11, Igsf6, Igsf9, Igtp, Iigp1, Iigp1c, Ik, Ikbke, Ikzf1, Ikzf4, Il10, Il10ra, Il10rb, Il12rb2,
Il13, Il13ra1, Il16, Il17ra, Il18r1, Il18rap, Il1a, Il1r2, Il1rap, Il1rn, Il2, Il21, Il21r, Il22ra1, Il24, Il27ra, Il2ra, Il2rb, Il2rg, Il33, Il4ra, Il6ra, Il6st, Il7r, Ildr2,
Ilf2, Immt, Imp4, Impa2, Impact, Impdh1, Incenp, Inf2, Inhba, Inhbe, Inhca, Inip, Inka1, Ino80, Ino80c, Ino80d, Ino80e, Inpp1, Inpp4a, Inpp4b, Inpp5a, Inpp5f, Inpp5k, Insig1, Insig2,
Insr, Ints1, Ints10, Ints11, Ints12, Ints2, Ints3, Ints4, Ints5, Ints6l, Ints7, Ints8, Ints9, Invs, Ip6k1, Ipcef1, Ipmk, Ipo11, Ipo5, Ipo7, Ipo8, Ipo9, Ippk, Iqcb1, Iqgap1,
Iqgap2, Iqgap3, Iqsec2, Irak3, Irak4, Ireb2, Irf1, Irf2, Irf3, Irf4, Irf6, Irf8, Irf9, Irgm2, Irs1, Irs2, Isca2, Islr, Isoc1, Isoc2a, Isoc2b, Ist1, Isyna1, Itch, Itga4,
Itga5, Itga6, Itga7, Itgal, Itgav, Itgb1, Itgb2, Itgb3, Itgb7, Itgb8, Itih1, Itih2, Itih3, Itih4, Itih5, Itk, Itm2a, Itm2b, Itm2c, Itpkb, Itpkc, Itpr2, Itpr3, Itprid2, Itprip,
Itpripl2, Itsn1, Itsn2, Ivd, Iws1, Izumo1r, Jade1, Jade2, Jade3, Jagn1, Jak1, Jak2, Jam2, Jarid2, Jazf1, Jcad, Jmjd1c, Jmjd6, Jmjd7, Jmjd8, Jmy, Jph1, Jpt1, Jrkl, Jtb,
Jun, Junb, Jup, Kalrn, Kank1, Kansl1, Kansl1l, Kansl3, Kantr, Kat2a, Kat5, Kat6a, Kat6b, Katnal1, Katnbl1, Kbtbd11, Kbtbd2, Kbtbd4, Kbtbd6, Kbtbd8, Kcna2, Kcnab2, Kcnb1, Kcnb2, Kcnc1,
Kcnc4, Kcnd2, Kcnh1, Kcnj10, Kcnj2, Kcnk13, Kcnk3, Kcnk5, Kcnk6, Kcnk9, Kcnn2, Kcnn4, Kcnq3, Kcnq5, Kctd1, Kctd10, Kctd12, Kctd12b, Kctd13, Kctd16, Kctd2, Kctd20, Kctd21, Kctd3, Kctd5,
Kctd9, Kdelr1, Kdm1a, Kdm1b, Kdm2b, Kdm3a, Kdm3b, Kdm4a, Kdm4b, Kdm5a, Kdm5c, Kdm5d, Kdm6b, Kdm7a, Kdr, Keap1, Keg1, Khnyn, Kidins220, Kif11, Kif13b, Kif14, Kif16b, Kif18b, Kif1b,
Kif1c, Kif20b, Kif21a, Kif23, Kif24, Kif2a, Kif2c, Kif3a, Kif3b, Kif4, Kif5c, Kifap3, Kifbp, Kit, Klc1, Klc4, Klf10, Klf11, Klf12, Klf13, Klf15, Klf3, Klf4, Klf6, Klf7,
Klf8, Klf9, Klhdc1, Klhdc10, Klhdc2, Klhdc3, Klhdc8a, Klhl11, Klhl14, Klhl15, Klhl18, Klhl2, Klhl20, Klhl21, Klhl24, Klhl28, Klhl42, Klhl5, Klhl6, Klhl9, Klkb1, Kmo, Kmt2a, Kmt2c, Kmt2e,
Kmt5a, Kmt5b, Kmt5c, Kng1, Knl1, Knop1, Knstrn, Kntc1, Kpna1, Kpna3, Kpna4, Kpna6, Kpnb1, Kras, Krcc1, Kremen1, Kremen2, Kri1, Krit1, Krt16, Krt7, Ksr1, Kti12, Ktn1, Ky,
Kyat1, Kyat3, L1cam, L2hgdh, L3mbtl3, Lactb, Lair1, Lama1, Lamb1, Lamc1, Lamp1, Lamp2, Lamp5, Lancl1, Lap3, Laptm4a, Larp1, Larp4, Larp4b, Lars1, Lars2, Lasp1, Lat, Lats1, Lax1,
Lbh, Lbr, Lcat, Lck, Lcmt1, Lcn2, Lcor, Lcorl, Lcp1, Lcp2, Ldah, Ldb1, Ldb2, Ldhb, Ldlr, Lect2, Lef1, Lekr1, Lemd3, Leng8, Leprotl1, Letmd1, Lfng, Lgals3, Lgals3bp,
Lgals8, Lgals9, Lgmn, Lgr4, Lif, Lifr, Lig1, Lilrb4b, Limd2, Limk2, Lims1, Lin54, Lin7c, Lin9, Lingo1, Lins1, Lipa, Lipe, Lipt2, Litaf, Llgl1, Lman1, Lman2, Lman2l, Lmbrd1,
Lmbrd2, Lmna, Lmnb1, Lmo4, Lmtk2, Lnpep, Lnpk, Lonp1, Lonp2, Lpar6, Lpcat3, Lpgat1, Lpin1, Lpin2, Lpl, Lpp, Lpxn, Lratd1, Lratd2, Lrba, Lrch1, Lrch3, Lrch4, Lrfn5, Lrig1,
Lrig2, Lrig3, Lrp1, Lrp10, Lrp12, Lrp6, Lrp8, Lrpprc, Lrr1, Lrrc1, Lrrc14, Lrrc28, Lrrc3, Lrrc32, Lrrc41, Lrrc42, Lrrc47, Lrrc4c, Lrrc57, Lrrc58, Lrrc59, Lrrc7, Lrrc8a, Lrrc8c, Lrrc8d,
Lrrcc1, Lrrfip1, Lrrn2, Lrrn3, Lrrtm3, Lrrtm4, Lsg1, Lsm1, Lsm12, Lsm14a, Lsm14b, Lsm2, Lsm8, Lsr, Lss, Lta, Lta4h, Ltb, Ltbp4, Ltv1, Luc7l3, Luzp1, Ly6a, Ly6e, Ly75,
Lyn, Lynx1, Lypd6b, Lypla1, Lypla2, Lyrm1, Lysmd3, Lysmd4, Lyst, Lztfl1, Lzts3, M6pr, Macir, Mad2l1, Madd, Maea, Maf, Maf1, Mafg, Mag, Maged1, Magi3, Magoh, Magohb, Magt1,
Maip1, Malrd1, Malsu1, Malt1, Maml1, Maml3, Man1a, Man1a2, Man2a2, Man2b1, Man2c1, Manea, Maneal, Maob, Map1a, Map1b, Map1lc3b, Map2, Map2k1, Map2k2, Map2k3, Map2k4, Map2k6, Map3k1, Map3k11,
Map3k12, Map3k13, Map3k2, Map3k3, Map3k4, Map3k5, Map3k7, Map3k8, Map3k9, Map4, Map4k1, Map4k2, Map4k3, Map4k4, Map4k5, Map6, Map7, Map7d1, Map9, Mapk1, Mapk14, Mapk1ip1l, Mapk3, Mapk6, Mapk7,
Mapk8, Mapk8ip3, Mapk9, Mapkap1, Mapre1, Mapre2, Mapre3, Marchf6, Marchf7, Marchf8, Marchf9, Marcks, Marcksl1, Marf1, Mark2, Mark4, Mars2, Marveld2, Masp1, Masp2, Mast4, Mat1a, Mat2a, Mat2b, Matcap1,
Matr3, Mau2, Mavs, Maz, Mbd1, Mbd2, Mbd5, Mbd6, Mbnl1, Mbnl2, Mbnl3, Mboat1, Mboat7, Mbp, Mbtd1, Mbtps2, Mcat, Mcc, Mcf2l, Mcfd2, Mcl1, Mcm3, Mcm3ap, Mcm4, Mcm5,
Mcm8, Mcm9, Mcmbp, Mcoln1, Mcph1, Mcrip2, Mctp1, Mdc1, Mdfic, Mdga2, Mdh1, Mdh2, Mdm2, Mdm4, Mdn1, Mdp1, Me2, Meaf6, Meak7, Mecp2, Med10, Med12, Med13l, Med15, Med16,
Med20, Med21, Med23, Med25, Med28, Med31, Med6, Med8, Mef2a, Mef2c, Mef2d, Megf9, Melk, Men1, Mepce, Mest, Met, Metap1, Metrnl, Mettl1, Mettl14, Mettl25, Mettl27, Mettl3, Mettl4,
Mettl6, Mettl9, Mex3a, Mex3b, Mex3c, Mfap3, Mff, Mfhas1, Mfn1, Mfn2, Mfsd11, Mfsd12, Mfsd2a, Mfsd6, Mfsd8, Mga, Mgam, Mgat1, Mgat2, Mgat4a, Mgat4b, Mgat5, Mgll, Mgrn1, Mia2,
Mia3, Mib1, Mical1, Mical2, Mical3, Micall2, Micos13, Micu1, Micu3, Mideas, Midn, Mief1, Mier1, Mier2, Mier3, Mif4gd, Miga1, Milr1, Mims1, Mindy1, Mindy2, Mindy3, Minpp1, Mis18a, Mis18bp1,
Mitf, Mki67, Mkln1, Mknk2, Mkrn2, Mlh1, Mllt1, Mllt10, Mllt3, Mllt6, Mlst8, Mlxip, Mlxipl, Mmd, Mmgt1, Mmp11, Mmp14, Mmp15, Mmp19, Mmp24os1, Mms19, Mms22l, Mmut, Mn1, Mnat1,
Mnt, Mob1a, Mob1b, Mob3a, Mob3b, Mob4, Mobp, Mocos, Mocs1, Mogs, Mon1b, Mon2, Morc2a, Morc3, Morf4l2, Mosmo, Mospd2, Mospd3, Mov10, Mpdu1, Mpeg1, Mphosph9, Mpi, Mpp2, Mpp7,
Mprip, Mpv17, Mrc1, Mrfap1, Mrgbp, Mrm1, Mroh1, Mroh8, Mrpl1, Mrpl10, Mrpl13, Mrpl17, Mrpl18, Mrpl19, Mrpl20, Mrpl21, Mrpl34, Mrpl39, Mrpl4, Mrpl40, Mrpl44, Mrpl50, Mrpl58, Mrps16, Mrps2,
Mrps24, Mrps26, Mrps35, Mrps5, Mrs2, Mrtfa, Mrtfb, Mrto4, Ms4a14, Ms4a4b, Ms4a6b, Ms4a6c, Ms4a6d, Msh6, Msl1, Msl2, Msmo1, Msn, Msr1, Msrb1, Mss51, mt-Nd2, mt-Nd4l, Mta1, Mta3,
Mtap, Mtarc1, Mtarc2, Mtbp, Mtch2, Mtcl1, Mtcl2, Mterf1a, Mtf1, Mtfmt, Mtfr1, Mtfr1l, Mtg1, Mthfd1, Mthfd1l, Mthfsd, Mthfsl, Mtif3, Mtmr1, Mtmr10, Mtmr12, Mtmr3, Mtmr4, Mtmr6, Mtmr7,
Mto1, Mtpap, Mtr, Mtss1, Mttp, Mtus1, Mtus2, Mtx2, Muc16, Muc2, Mug1, Mup11, Mup17, Mup3, Mup4, Mvd, Mvk, Mvp, Mxd3, Mxd4, Mxi1, Myadm, Myb, Myc, Mycbp,
Myd88, Mydgf, Myg1, Myh10, Myh9, Myl12a, Mylk, Mynn, Myo10, Myo18a, Myo1b, Myo1c, Myo1e, Myo1f, Myo1g, Myo5a, Myo9a, Myo9b, Myorg, Mypop, Mysm1, N4bp1, N4bp2, N4bp2l1, N4bp2l2,
Naa10, Naa12, Naa15, Naa20, Naa25, Naa30, Naa35, Naa38, Naa50, Naa60, Naa80, Nab1, Nab2, Nabp1, Naca, Nacad, Nacc1, Nadk, Nae1, Naf1, Naif1, Nampt, Nans, Nap1l1, Nap1l4,
Napa, Narf, Nars2, Nasp, Nat10, Nat2, Nat8f4, Nav1, Nav2, Nav3, Naxe, Nbea, Nbeal2, Nbn, Nbr1, Ncald, Ncam1, Ncam2, Ncan, Ncapg, Ncapg2, Ncaph, Ncbp3, Ncdn, Nceh1,
Nck1, Nck2, Nckap1, Nckap1l, Nckipsd, Ncln, Ncoa1, Ncoa2, Ncoa3, Ncoa6, Ncoa7, Ncor1, Ncor2, Ncs1, Ncstn, Ndc1, Ndel1, Ndfip1, Ndfip2, Ndor1, Ndrg1, Ndrg2, Ndrg3, Ndst1, Ndst2,
Ndst3, Ndufa10, Ndufa11, Ndufa3, Ndufa5, Ndufa6, Ndufa9, Ndufaf1, Ndufaf4, Ndufaf7, Ndufb10, Ndufb5, Ndufb9, Ndufs1, Ndufs4, Ndufv2, Ndufv3, Neb, Necab3, Necap1, Necap2, Nectin3, Nectin4, Nedd4, Nedd4l,
Nefm, Neil1, Nek1, Nek6, Nek7, Nek9, Nelfe, Nell2, Nemf, Nemp1, Nemp2, Net1, Neto1, Neu3, Neurl1b, Neurod1, Nexmif, Nf1, Nf2, Nfam1, Nfat5, Nfatc1, Nfatc2, Nfatc2ip, Nfatc3,
Nfe2l1, Nfe2l2, Nfia, Nfic, Nfil3, Nfix, Nfkb1, Nfkbib, Nfrkb, Nfs1, Nfx1, Nfxl1, Nfya, Nfyb, Ngdn, Ngly1, Nherf1, Nhlrc3, Nhp2, Nhsl2, Niban2, Nid2, Nifk, Nin, Nipa2,
Nipal1, Nipal3, Nipbl, Nipsnap1, Nipsnap2, Nipsnap3b, Nisch, Nit1, Nkap, Nkiras2, Nkrf, Nktr, Nlgn1, Nlgn2, Nlgn3, Nlk, Nlrc3, Nlrc5, Nlrp3, Nlrp6, Nmd3, Nme1-nme2, Nme2, Nme6, Nmnat1,
Nmrk1, Nmt1, Nmt2, Nnt, Noc2l, Nod1, Nol4l, Nol9, Nom1, Nono, Nop10, Nop2, Nop58, Nop9, Notch1, Notch2, Npas4, Npat, Npc1, Npc2, Npepl1, Nphp3, Nploc4, Npm1, Npr2,
Nr0b2, Nr1d1, Nr1h2, Nr2c2, Nr2f2, Nr2f6, Nr3c1, Nr4a2, Nr4a3, Nr5a2, Nr6a1, Nras, Nrbp1, Nrde2, Nrf1, Nrip1, Nrm, Nrn1, Nrp1, Nrp2, Nrros, Nrxn1, Nsd1, Nsd2, Nsd3,
Nsg2, Nsmaf, Nsmce1, Nsmce2, Nsun2, Nsun3, Nsun4, Nsun5, Nsun6, Nt5c2, Nt5dc1, Nt5e, Ntm, Ntn1, Ntng2, Ntrk2, Nuak2, Nub1, Nubp1, Nucb1, Nucleolin, Nudcd1, Nudcd3, Nudt19, Nudt5,
Nudt7, Nuf2, Numa1, Nup107, Nup133, Nup153, Nup155, Nup160, Nup205, Nup210, Nup214, Nup37, Nup50, Nup54, Nup58, Nup62, Nup85, Nup88, Nup93, Nup98, Nusap1, Nwd2, Nxf1, Nxpe2, Nxt2

microRNA: mmu-let-7g-5p
